GO term: mitochondrial nucleoid
Species: Aspergillus nidulans FGSC A4
Database: Gene Ontology annotations
Description: The region of a mitochondrion to which the DNA is confined.
Identifier: GO:0042645
Parent terms: is a nucleoid; is a intracellular membraneless organelle; part of mitochondrial matrix
Child terms with annotated genes: mitochondrial chromosome (2)
Aspect: cellular component
Evidence codes: IBA biological aspect of ancestor; IEA electronic annotation

Genes annotated directly (3):
- ANIA_04430 (acetolactate synthase regulatory subunit): is active in, IBA | located in, IEA
- ANIA_06054 (putative mitochondrial genome maintenance protein Mgm101): is active in, IBA | located in, IEA
- ANIA_07742 (single-stranded DNA-binding protein): is active in, IBA

Genes annotated directly: located in, IEA (7):
ANIA_08274, hsp60, ANIA_02526, kgd1, ANIA_09403, ANIA_02057, acoA

Further genes annotated to more specific terms (1):
ANIA_01237
